Organism: Mus musculus
Source: miEAA, GO Annotations indirect mature

microRNAs (5):
mmu-miR-1251-5p mmu-miR-1950 mmu-miR-297a-5p mmu-miR-3074-5p mmu-miR-337-3p

microRNA set: cGMP binding (GO:0030553)
